mir601
Homo sapiens, Harmonizome dataset GeneRIF Biological Term Annotations

microRNA 601. microRNAs (miRNAs) are short (20-24 nt) non-coding RNAs that are involved in post-transcriptional regulation of gene expression in multicellular organisms by affecting both the stability and translation of mRNAs. miRNAs are transcribed by RNA polymerase II as part of capped and polyadenylated primary transcripts (pri-miRNAs) that can be either protein-coding or non-coding. The primary transcript is cleaved by the Drosha ribonuclease III enzyme to produce an approximately 70-nt stem-loop precursor miRNA (pre-miRNA), which is further cleaved by the cytoplasmic Dicer ribonuclease to generate the mature miRNA and antisense miRNA star (miRNA*) products. The mature miRNA is incorporated into a RNA-induced silencing complex (RISC), which recognizes target mRNAs through imperfect base pairing with the miRNA and most commonly results in translational inhibition or destabilization of the target mRNA. The RefSeq represents the predicted microRNA stem-loop. [provided by RefSeq, Sep 2009] (NCBI Entrez Gene Database, 693186)

Set type: biological term
Association: gene-biological term associations from literature-supported statements describing functions of genes
Measurement: association by literature curation

Genes (2):
MIR601 MIR760
